ZNF444 (zinc finger protein 444)
Homo sapiens, TFLink, small- and large-scale evidence

Targets (3876):
AAAS AADAT AAK1 AAMDC AANAT AAR2 AARS2 ABCA2 ABCA3 ABCB6 ABCB9 ABCC10 ABCC12 ABCC3 ABCD4 ABCG4 ABHD1 ABHD13 ABHD14B ABHD17C ABI2 ABR ABT1 ACAD10 ACAD11
ACADL ACBD3 ACBD4 ACBD6 ACCS ACER2 ACHE ACIN1 ACKR3 ACOT13 ACP2 ACP3 ACSF2 ACSM1 ACSS2 ACTB ACTL6A ACTN2 ACTN3 ACTR1B ACVR1 ACVR1C ACVR2A ACY3 ADAM11
ADAM15 ADAM17 ADAMTS14 ADAMTS17 ADAMTS7 ADAMTS9 ADAMTSL5 ADAP1 ADAP2 ADAR ADAT2 ADCK5 ADCY6 ADGRB1 ADGRD1 ADGRE2 ADGRE5 ADGRG7 ADGRL1 ADGRV1 ADM ADNP ADORA1 ADPRHL1 ADPRM
ADPRS ADRM1 ADSS1 AFDN AFG2B AFMID AGA AGAP3 AGFG1 AGGF1 AGK AGL AGO3 AGTPBP1 AHCY AHCYL1 AHCYL2 AHDC1 AHNAK AHSA1 AHSA2P AJM1 AJUBA AK9 AKAP1
AKAP17A AKAP7 ALCAM ALDH18A1 ALDH1A2 ALDH3B1 ALDH3B2 ALG10 ALG10B ALG11 ALG3 ALKBH2 ALKBH3 ALKBH5 ALKBH6 ALMS1 ALOX12B AMBRA1 AMD1 AMER1 AMMECR1L AMN1 AMOTL1 AMOTL2 AMPD3
AMPH ANAPC16 ANAPC2 ANAPC5 ANKEF1 ANKLE2 ANKMY2 ANKRD10 ANKRD11 ANKRD13A ANKRD13B ANKRD16 ANKRD17 ANKRD24 ANKRD28 ANKRD36 ANKRD36B ANKRD40 ANKRD44 ANKRD54 ANKS6 ANKUB1 ANP32A ANTXR1 ANXA2
ANXA4 AP1G1 AP1G2 AP1S3 AP2A1 AP3M2 AP3S2 AP4B1 AP4E1 AP4M1 AP5M1 APBA1 APBB2 APCDD1L APEH API5 APMAP APOM AQP6 AQP7 AQR ARAP1 ARB2A ARC ARF1
ARF3 ARF5 ARFGEF2 ARFIP2 ARHGAP1 ARHGAP10 ARHGAP22 ARHGAP24 ARHGAP32 ARHGAP4 ARHGAP40 ARHGAP45 ARHGAP5 ARHGEF1 ARHGEF12 ARHGEF16 ARHGEF17 ARHGEF19 ARHGEF2 ARHGEF37 ARHGEF5 ARHGEF7 ARID1A ARID1B ARID2
ARID3A ARID3B ARID4A ARID4B ARL14EP ARL2BP ARL3 ARL6IP1 ARL6IP4 ARL6IP6 ARMC12 ARMC7 ARMC8 ARMH1 ARPC2 ARPC3 ARPP19 ARRB1 ARRDC2 ARRDC4 ARSA ARSG ARSJ ARSK ARV1
ASAH1 ASAH2B ASAP3 ASB6 ASCC1 ASDURF ASGR1 ASIC1 ASNS ASNSD1 ASPHD2 ATAD1 ATAD2 ATE1 ATF4 ATF6 ATF7-NPFF ATG101 ATG12 ATG16L2 ATG4B ATG5 ATG7 ATL2 ATM
ATMIN ATN1 ATOH8 ATP13A4 ATP1A1 ATP1B3 ATP2B4 ATP5MC2 ATP5ME ATP5PF ATP6AP1 ATP6V0A1 ATP6V1D ATP6V1G2 ATP6V1G2-DDX39B ATP7A ATP7B ATP8B2 ATPAF2 ATR ATXN1 ATXN10 ATXN2 ATXN2L ATXN3
ATXN7L1 ATXN7L2 ATXN7L3 AURKA AURKAIP1 AVL9 AZI2 AZIN1 B3GAT3 B3GLCT B4GALT4 B4GALT7 B4GAT1 B9D1 BABAM2 BACH2 BAD BAG1 BAG3 BAG6 BAHCC1 BAIAP2 BAIAP2L1 BAIAP3 BAK1
BANF1 BANP BARHL1 BARX2 BATF3 BAZ2A BBS1 BBS10 BBX BCAR1 BCAS3 BCAS4 BCAT2 BCCIP BCDIN3D BCKDHA BCKDK BCL11B BCL2L1 BCL2L11 BCL2L2 BCL3 BCL6 BCL7A BCL7B
BCL9 BDH1 BDKRB1 BECN1 BEND6 BET1L BFAR BFSP1 BHLHE40 BICDL1 BICRA BIRC3 BIRC7 BLOC1S2 BLOC1S6 BLTP2 BLTP3B BMF BMI1 BMP1 BMP4 BMPR2 BMS1 BNIP1 BORCS8
BPTF BRAP BRD3OS BRD7 BRF1 BRF2 BRINP3 BRIX1 BRPF1 BRPF3 BRSK1 BRWD1 BRWD3 BSG BTBD6 BTF3L4 BTK BYSL BZW1 BZW2 C10orf143 C11orf68 C11orf86 C12orf76 C16orf46
C17orf58 C17orf75 C18orf21 C18orf54 C19orf12 C19orf53 C19orf73 C1GALT1C1 C1orf105 C1orf167 C1orf210 C1orf216 C1orf52 C1QBP C1QL1 C1QL4 C1QTNF1 C1QTNF6 C1R C1RL C21orf58 C2CD2L C2CD5 C2orf68 C2orf92
C3orf38 C5 C5orf47 C5orf63 C6orf136 C6orf89 C8G C8orf33 C9orf152 CA11 CA13 CA2 CA8 CAB39 CABIN1 CABLES2 CACNA1A CACNA2D4 CACNB2 CACNB3 CACNG2 CACUL1 CACYBP CADM2 CADM4
CADPS2 CAGE1 CALB2 CALHM6 CALM1 CALM2 CALM3 CAMK2N1 CAMSAP2 CANX CAP1 CAP2 CAPN14 CAPN7 CAPNS1 CAPRIN2 CAPS2 CAPZA2 CARD10 CARD14 CARD19 CARD8 CARF CARHSP1 CARINH
CASC3 CASKIN2 CASP7 CASP8 CASP9 CASTOR2 CASZ1 CATSPERG CAV1 CBFA2T3 CBL CBLN3 CBR4 CBX3 CBX4 CBX6 CCAR2 CCBE1 CCDC102B CCDC106 CCDC12 CCDC124 CCDC127 CCDC136 CCDC14
CCDC144A CCDC149 CCDC171 CCDC177 CCDC22 CCDC28A CCDC28A-AS1 CCDC42 CCDC47 CCDC57 CCDC59 CCDC71L CCDC77 CCDC85A CCDC85C CCDC86 CCDC87 CCDC88A CCDC88B CCDC88C CCDC97 CCDC9B CCER1 CCL27 CCM2
CCM2L CCN1 CCN2 CCNB1 CCNB3 CCNC CCNE1 CCNG2 CCNI2 CCNJL CCNL1 CCNQ CCNT1 CCR10 CCS CCSER1 CCT4 CCT7 CCT8 CCZ1 CCZ1B CD200 CD22 CD274 CD300LG
CD47 CD8A CDAN1 CDC123 CDC14B CDC16 CDC25B CDC37 CDC37L1 CDC42BPG CDC42EP4 CDC50A CDCA2 CDCA3 CDCA4 CDCA5 CDH15 CDH23 CDH24 CDH26 CDHR3 CDIPT CDK11B CDK12 CDK13
CDK14 CDK18 CDK19 CDK2AP2 CDK4 CDK5RAP1 CDK5RAP2 CDK5RAP3 CDK7 CDK9 CDKL3 CDKL4 CDKN2C CDON CDR2 CDS2 CEACAM19 CEACAM5 CEACAM7 CEBPA CEBPB CELF1 CELF4 CELSR1 CENPA
CENPO CENPP CENPT CEP120 CEP135 CEP41 CEP57 CEP68 CEP85 CERCAM CERS5 CES3 CES5A CFAP144 CFAP20 CFAP298 CFAP298-TCP10L CFAP36 CFAP410 CFAP418 CFAP57 CFAP65 CFAP68 CFAP69 CFAP74
CFAP91 CFL1 CFLAR CGB1 CGB2 CGGBP1 CGN CGRRF1 CHAD CHCHD2 CHCHD5 CHCT1 CHD2 CHD3 CHD4 CHD6 CHD8 CHFR CHIC1 CHKA CHLSN CHMP1A CHMP2A CHMP4A CHMP5
CHPF CHRAC1 CHRNE CHST12 CHST15 CHTF18 CHTF8 CIAPIN1 CIART CIC CIDEB CIITA CIMIP5 CIPC CITED1 CKAP2 CKB CKS2 CLASP2 CLBA1 CLCF1 CLCNKB CLDN7 CLIC4 CLINT1
CLK1 CLK2 CLK3 CLN6 CLN8 CLOCK CLPB CLPTM1L CLSPN CLTC CLUL1 CMTM3 CMTR2 CNBD2 CNEP1R1 CNGB1 CNIH2 CNOT12 CNOT6 CNOT8 CNPPD1 CNST CNTN2 CNTNAP1 CNTNAP2
COA6 COBLL1 COG3 COG8 COIL COL1A1 COL27A1 COL4A5 COL4A6 COL6A1 COL6A3 COLEC11 COLGALT1 COMMD1 COMMD2 COMMD5 COMTD1 COPA COPS2 COPS4 COPS5 COPS7A COPS7B COPS9 COPZ2
COQ10A COQ3 COQ4 CORO1B COTL1 COX16 COX19 COX6A1 COX6B1 COX7A2 COX7C COX8C COXFA4L3 CPAMD8 CPAP CPD CPEB4 CPN2 CPNE5 CPOX CPSF1 CPSF3 CPSF4 CPT1C CPVL
CRABP2 CRAT CRBN CREB1 CREB3 CREB3L4 CREM CRHR1 CRKL CRLF1 CRLF2 CRTAM CRTC1 CRTC3 CRYBG1 CRYGS CRYM CRYZ CSAD CSF2RB CSK CSNK1A1 CSNK1D CSNK1G1 CSNK1G2
CSNK1G3 CSPP1 CSRNP2 CST9 CSTB CSTF1 CSTF2 CSTF2T CSTPP1 CT45A1 CT45A10 CTBS CTDSP1 CTHRC1 CTNNA1 CTNNB1 CTR9 CTSV CUL3 CUL4A CUX1 CWC25 CWC27 CXXC1 CXXC4
CXXC5 CYB5R3 CYP20A1 CYP2E1 CYP2R1 CYP4V2 CYP51A1 CYREN CYSRT1 CYTH2 DAB2 DAG1 DAGLA DALRD3 DAO DAP DAP3 DAPK2 DAXX DAZAP1 DBNL DBP DCAF12 DCAF16 DCLRE1B
DCP1A DCP1B DCPH1 DCTN1 DCTN5 DCTN6 DCUN1D2 DCUN1D5 DCXR DDI2 DDIT4 DDX1 DDX17 DDX18 DDX19A DDX24 DDX27 DDX39A DDX3X DDX42 DDX46 DDX47 DDX51 DDX55 DEF8
DEFB123 DENND2C DENND3 DENND4A DENND4B DENR DEPDC5 DERPC DET1 DGAT1 DGCR8 DGKA DGUOK DHDDS DHPS DHRS13 DHX33 DHX34 DHX38 DHX8 DIAPH1 DICER1 DIP2B DIS3 DKC1
DKFZp434P228 DKKL1 DLEU1 DLG2 DLG4 DLGAP4 DLST DLX3 DMAC2 DMAP1 DMKN DMPK DMXL1 DNA2 DNAAF3 DNAJA4 DNAJB1 DNAJB12 DNAJB13 DNAJB4 DNAJC16 DNAJC18 DNAJC19 DNAJC2 DNAJC21
DNAJC24 DNAJC25 DNAJC25-GNG10 DNAJC5 DNAJC6 DNAJC7 DNM2 DNMT3A DNMT3B DOC2A DOP1A DPAGT1 DPCD DPF1 DPH1 DPH3 DPH7 DPM2 DPM3 DPP3 DPP8 DPP9 DPY19L1 DPY19L3 DPY19L4
DPYSL3 DR1 DRAP1 DRC2 DRG2 DSCAML1 DST DSTN DSTYK DTD1 DTNA DTWD1 DTX4 DUS1L DUS2 DUSP1 DUSP11 DUSP13B DUSP16 DUSP22 DUSP23 DUSP5 DUSP6 DUSP8 DYNC2H1
DYNC2I1 DYNC2I2 DYNLL1 DYNLL2 DYRK1B E2F1 E2F2 E2F3 E2F4 E2F5 E2F8 EAF1 EARS2 EBAG9 EBNA1BP2 ECE2 ECHDC1 ECI1 ECT2 EDC4 EEF1A1 EEF1AKMT2 EEF1AKMT4 EEF1AKMT4-ECE2 EEF1D
EEF1G EEF2K EEFSEC EFCAB11 EFCAB7 EFEMP1 EFHB EFHD1 EFNA3 EGFR EGLN3 EGR2 EHD1 EHD3 EHMT1 EID2 EID2B EIF1 EIF1AD EIF1AX EIF1B EIF2B3 EIF2D EIF2S1 EIF3B
EIF3D EIF3E EIF3F EIF3G EIF3H EIF3J EIF4A2 EIF4A3 EIF4B EIF4E2 EIF4G1 EIF4G2 EIF5B EIF6 ELAC2 ELK4 ELL ELL3 ELMO1 ELMO3 ELMOD2 ELN ELOC ELOVL1 ELOVL6
ELOVL7 EMC4 EME1 EME2 EMG1 EML2 EMSY ENDOG ENDOV ENKD1 ENPP3 ENTPD8 ENTREP3 EOLA1 EOLA2 EPB41L4B EPC2 EPHA3 EPHB6 EPN1 EPS15 EPS15L1 EPS8L1 ERBB3 ERBIN
ERC1 ERCC1 ERCC4 ERCC6L2 ERFE ERG ERGIC3 ERH ERI1 ERICH6 ERLIN1 ERMN ERVK3-1 ERVMER34-1 ESAM ESR2 ESRP1 ESRP2 ESS2 ESYT1 ETHE1 ETS2 ETV2 ETV3 ETV4
EVI5L EWSR1 EXD2 EXD3 EXO1 EXOC2 EXOC3 EXOC3L1 EXOC3L4 EXOC5 EXOC8 EXOG EXOSC3 EXOSC4 EXOSC5 EXOSC6 EXPH5 FAAP20 FADS3 FAF2 FAIM FAM107B FAM111A FAM114A2 FAM131B
FAM133B FAM13A FAM13B FAM167A FAM168A FAM182B FAM193B FAM220A FAM222A FAM222B FAM227B FAM228B FAM229B FAM241B FAM50B FAM53C FAM76A FAM76B FAM8A1 FAN1 FANCC FANCD2 FANCI FANCM FARP1
FASTKD5 FBH1 FBLL1 FBRS FBRSL1 FBXL19 FBXL2 FBXL9P FBXO11 FBXO17 FBXO22 FBXO24 FBXO28 FBXO34 FBXO36 FBXO46 FBXO5 FBXO7 FBXW11 FBXW2 FBXW5 FBXW8 FBXW9 FCHO1 FCHO2
FCHSD2 FCMR FCRL4 FCSK FDXACB1 FEM1B FER FGD3 FGD4 FGD6 FGF12 FGF18 FGF7 FGF8 FGFR1 FGGY FHAD1 FHIP2B FIBP FIG4 FIGN FIRRM FIS1 FIZ1 FKBP14
FKBP3 FKBP4 FKBP8 FKBPL FKRP FLNA FLT3LG FLVCR2 FMC1 FMNL3 FMO4 FNDC11 FNDC5 FOSL2 FOXA1 FOXI1 FOXJ3 FOXK1 FOXK2 FOXN2 FOXP4 FPGT FRA10AC1 FRAT1 FREY1
FRMD5 FRS2 FRS3 FSCN2 FSD1L FSIP2 FSTL3 FSTL5 FTCD FTO FUBP1 FUCA1 FUS FUT8 FXR1 FXR2 FXYD2 FXYD3 FXYD5 FXYD6 FYN FYRD1 FZD1 FZD2 FZD9
G2E3 G6PD GAB1 GABARAP GABPA GABPB1 GAD1 GALE GALK1 GALK2 GALNT10 GALNT11 GALNT4 GANC GARS1 GART GATA6 GATAD1 GATM GBA1 GBA2 GBF1 GCA GCC2 GDF11
GDF15 GEMIN2 GEMIN4 GEMIN7 GET4 GFI1B GFM1 GFM2 GFPT2 GGA1 GGA3 GGPS1 GGT1 GHR GID4 GIGYF2 GIN1 GINM1 GINS3 GIPC1 GIPC2 GIT1 GLA GLB1L GLCCI1
GLCE GLG1 GLI1 GLI3 GLIPR1L1 GLIPR1L2 GLOD5 GLP2R GLRA1 GLRX3 GLT8D1 GLT8D2 GMCL1 GMEB2 GNA13 GNAQ GNAS GNB2 GNE GNL1 GNL3 GNL3L GNLY GNPNAT1 GNS
GOLGA1 GOLGA3 GOLGA7B GOLGA8B GOLIM4 GOLM2 GORASP1 GORASP2 GOSR1 GOSR2 GOT2 GPATCH4 GPBP1L1 GPHN GPHRA GPN3 GPNMB GPR137 GPR143 GPR156 GPR162 GPR17 GPR173 GPR21 GPR37
GPR63 GPRC5A GPRC5B GPRIN1 GRAMD1A GRAMD1C GRB10 GRB2 GRB7 GREB1 GRIFIN GRIK4 GRIN2A GRIN2C GRIP2 GRK2 GRK6 GRN GRPEL2 GSC GSE1 GSK3B GSTCD GSTO2 GSTZ1
GTF2H1 GTF2H2C GTF2H4 GTF3C3 GTF3C5 GTPBP3 GTPBP8 GUCD1 GVQW3 H1-0 H1-2 H1-3 H1-4 H1-5 H2AC21 H2AJ H2AZ1 H4C1 H6PD HACE1 HAPLN4 HARS1 HARS2 HAS2 HASPIN
HAUS7 HBP1 HCFC1 HCFC1R1 HCFC2 HCN1 HDAC11 HDAC2 HDAC5 HDAC7 HDAC8 HDDC2 HDDC3 HDGF HDGFL2 HDHD3 HDHD5 HEATR5A HEATR6 HEBP2 HECTD1 HECTD4 HELQ HEMK1 HEXIM1
HEY1 HEYL HGFAC HIBCH HIC1 HIF1AN HIKESHI HINT3 HIP1R HIPK1 HIRA HIVEP1 HIVEP2 HLA-DMA HLTF HMGA1 HMGA2 HMGB1 HMGN1 HMGXB3 HMGXB4 HNRNPA0 HNRNPA2B1 HNRNPD HNRNPDL
HNRNPF HNRNPH1 HNRNPH2 HNRNPH3 HNRNPL HNRNPM HNRNPU HNRNPUL1 HOMER1 HOMER2 HOOK2 HOXA4 HOXA5 HOXA6 HOXB5 HOXC13 HOXC5 HPDL HPS4 HPS5 HPSE HPX HRCT1 HRH2 HROB
HS2ST1 HS3ST1 HS6ST3 HSD17B1 HSD17B14 HSP90AA1 HSPA2 HSPA8 HSPA9 HSPB1 HSPBP1 HTR1A HTR5A HTT HUS1 HYAL2 HYAL3 HYCC1 HYCC2 HYLS1 HYOU1 IBA57 ICE1 ICMT ID2
IDH1 IDNK IER2 IER3 IFFO2 IFI27L1 IFI27L2 IFT46 IFT56 IFTAP IGBP1 IGFBP3 IGFBP4 IGFL4 IGHMBP2 IGKV6D-41 IGLV1-44 IGLV1-47 IGLV1-51 IGLV2-33 IGLV3-19 IGLV3-32 IGLV6-57 IGLV9-49 IK
IKZF4 IL12A IL13RA1 IL17RA IL17RD IL1RAPL2 IL20 IL34 IL6R IL7 ILDR1 IMPA1 ING2 ING4 INHA INIP INKA1 INO80 INO80B INO80B-WBP1 INO80C INO80D INPP4A INPP5F INPPL1
INSYN2B INTS1 INTS12 INTS14 INTS2 INTS4 INTS5 IP6K2 IPO4 IPO9 IPPK IQANK1 IQCK IQGAP1 IQSEC1 IQUB IRAK2 IRAK4 IREB2 IRF2BP1 IRF2BPL IRF9 IRX3 IRX4 IRX5
ISG20 ISG20L2 ISLR2 ISY1 ITGA10 ITGA3 ITGA5 ITGA8 ITGAE ITGB1 ITGB1BP1 ITGB3BP ITGB4 ITPRID2 JAG1 JAGN1 JAK2 JARID2 JDP2 JMJD4 JPT1 JRK JUND KANK1 KANK2
KANSL1 KANSL3 KANTR KAT14 KAT2B KATNBL1 KBTBD4 KCNB1 KCND3 KCNG3 KCNH2 KCNIP2 KCNIP3 KCNJ11 KCNQ2 KCNT1 KCTD1 KCTD10 KCTD14 KCTD21 KCTD3 KCTD5 KCTD8 KCTD9 KDELR1
KDM1A KDM3A KDM3B KDM5A KDM5C KDM8 KHDC1 KHDRBS1 KHDRBS3 KHNYN KIAA0319 KIAA0586 KIAA0825 KIAA1671 KIAA1958 KIF1B KIF22 KIF3A KIF3B KIF4A KIFC1 KIFC2 KIFC3 KIRREL3 KLC4
KLF10 KLF16 KLHDC10 KLHDC9 KLHL20 KLHL22 KLHL26 KLHL32 KLK1 KLK11 KMT2C KMT2D KMT5B KNL1 KNOP1 KNSTRN KPNA1 KPNB1 KRAS KRR1 KRT14 KRTCAP2 KRTDAP KSR1 KSR2
KXD1 KYAT1 L3MBTL1 LACTB LAMC1 LAMC2 LAMTOR3 LAMTOR5 LARGE2 LARP1 LAS1L LBHD1 LCA5L LCN8 LCNL1 LCORL LDB1 LEPR LEPROT LETMD1 LFNG LGI4 LGR6 LHFPL5 LHX2
LHX4 LHX6 LIAS LIFR LIG4 LIMCH1 LIN9 LINGO1 LITAF LIX1L LMAN2 LMBR1 LMBRD1 LMF1 LMNA LMTK2 LOX LPCAT4 LPIN3 LRATD2 LRCH4 LRFN2 LRFN3 LRIG1 LRP1
LRP12 LRP3 LRP4 LRP6 LRRC19 LRRC3 LRRC37A3 LRRC46 LRRC47 LRRC49 LRRC4C LRRC58 LRRC59 LRRC73 LRRC8A LRRC8C LRRD1 LRRFIP2 LRRIQ3 LRRN3 LRSAM1 LRWD1 LSG1 LSM11 LSM4
LSM5 LSP1 LSS LTA4H LTB4R2 LTBP2 LTBP4 LTN1 LUC7L2 LY6E LY6G6E LYPLA2 LZIC MACROD1 MACROD2 MACROH2A2 MAD1L1 MADD MAEL MAF1 MAFA MAGED2 MAGI1 MAGOH MAIP1
MAML3 MAN1A1 MAN1A2 MAN1B1 MAN2A2 MAN2C1 MANF MAP2K3 MAP3K1 MAP3K11 MAP3K13 MAP3K8 MAP3K9 MAP4K3 MAP6D1 MAP7 MAPK14 MAPK1IP1L MAPK7 MAPK8IP3 MAPK9 MAPKAPK2 MAPKAPK3 MARCHF4 MARCHF6
MARCHF7 MARCHF9 MARK2 MARK3 MARK4 MARVELD2 MAST1 MAST3 MAT2A MATN4 MAZ MBD1 MBD2 MBD3L1 MBD5 MBD6 MBTPS1 MBTPS2 MC1R MC3R MCAT MCEE MCIDAS MCM10 MCM3AP
MCM5 MCM6 MCM7 MCOLN1 MCOLN3 MCTP1 MDC1 MDGA1 MDH1 MDH2 MDM2 MDM4 MECOM MECP2 MECR MED12L MED14 MED18 MED20 MED23 MED24 MED4 MED6 MEF2A MEF2B
MEF2C MEGF10 MEIS2 MEIS3 MEMO1 MET METRN METRNL METTL13 METTL15 METTL18 METTL25 METTL27 METTL2B METTL6 METTL9 MFAP3 MFAP3L MFGE8 MFN1 MFNG MFSD1 MFSD11 MFSD12 MGAT1
MGAT5 MGLL MGRN1 MGST2 MIA2 MIA3 MICAL3 MICB MID1IP1 MIDN MIF MINK1 MIPEP MIR9-1HG MISP MITD1 MKRN1 MKRN2 MLEC MLF2 MLLT1 MLLT10 MLLT3 MLPH MLST8
MLXIP MMP15 MMP16 MNAT1 MND1 MNMIP1 MNT MOB4 MOK MON1B MORC2 MORN1 MOSPD1 MOV10 MPG MPHOSPH10 MPLKIP MPND MPP2 MPPE1 MPZL3 MRC2 MRM1 MRM2 MRPL1
MRPL10 MRPL11 MRPL12 MRPL13 MRPL15 MRPL16 MRPL20 MRPL21 MRPL24 MRPL27 MRPL28 MRPL3 MRPL30 MRPL38 MRPL39 MRPL40 MRPL42 MRPL44 MRPL46 MRPL48 MRPL51 MRPL54 MRPL58 MRPS11 MRPS12
MRPS15 MRPS17 MRPS18C MRPS22 MRPS23 MRPS31 MRPS33 MRPS34 MRPS5 MSH2 MSI2 MSL1 MSL2 MSMO1 MSMP MSRB2 MSRB3 MST1 MTA1 MTAP MTBP MTERF1 MTERF4 MTF1 MTF2
MTFR1 MTFR1L MTFR2 MTG1 MTHFD2L MTIF2 MTMR4 MTMR9 MTNAP1 MTOR MTPN MTR MTRF1 MTTP MTUS2 MUCL1 MUL1 MUS81 MVB12A MXD4 MXI1 MYBL1 MYCL MYH11 MYH9
MYL5 MYLIP MYO15B MYO18A MYO7A MYO9A MZF1 NAA20 NAA80 NAALADL2 NABP2 NACC1 NACC2 NAE1 NAGLU NAIF1 NAP1L1 NAT16 NATD1 NAV1 NBDY NBN NBPF11 NBPF12 NBPF15
NBPF19 NCAPD2 NCAPG NCAPG2 NCBP2 NCBP2AS2 NCBP3 NCEH1 NCOA2 NCOA6 NCOA7 NCOR2 NCR3 NCSTN NDOR1 NDRG2 NDUFA12 NDUFA13 NDUFA2 NDUFA5 NDUFAB1 NDUFAF1 NDUFAF3 NDUFAF6 NDUFB3
NDUFB7 NDUFC1 NDUFC2 NDUFC2-KCTD14 NDUFS2 NDUFS3 NDUFS7 NDUFV1 NEBL NECAB2 NECAB3 NECAP2 NEDD1 NEDD4L NEK6 NEK7 NELL2 NEMF NEMP2 NEO1 NES NEU3 NEURL3 NEXMIF NFE2L2
NFIA NFIB NFIC NFKB1 NFKB2 NFKBIA NFKBIL1 NFKBIZ NHLRC1 NHSL1 NIF3L1 NIFK NIP7 NIPSNAP2 NKAIN1 NKAP NKAPD1 NLE1 NLN NLRX1 NME1 NME2 NME4 NMNAT1 NMT1
NOC4L NOG NOL11 NOL12 NOL4L NOL7 NOL8 NOL9 NOLC1 NONO NOP16 NOP2 NOSIP NOTCH2 NOTCH2NLA NOTCH3 NOXA1 NPAS3 NPAT NPDC1 NPHP3 NPLOC4 NPR1 NPTX1 NPW
NQO1 NR1D2 NR1H2 NR1H3 NR2C1 NR2C2 NR2C2AP NR2F2 NR2F6 NR6A1 NRCAM NRIP1 NRP1 NRSN2 NRTN NRXN2 NSA2 NSD1 NSFL1C NSG2 NSL1 NSMF NSRP1 NSUN4 NSUN6
NTAN1 NTNG2 NTSR1 NUB1 NUBP1 NUBP2 NUDCD3 NUDT1 NUDT12 NUDT3 NUDT5 NUDT9 NUF2 NUMA1 NUMBL NUP107 NUP153 NUP155 NUP188 NUP214 NUP42 NUP54 NUS1 NXNL2 NXT2
NYAP1 OAT OBSL1 OCIAD1 OCRL ODAD2 ODF2 ODR4 OFD1 OGFOD2 OGFR OLFM1 OLFML3 ONECUT1 OPA1 OPRL1 OPTN ORC2 ORC4 ORMDL1 OSBP2 OSBPL10 OSER1 OSGEPL1 OSGIN1
OTOP2 OTUD3 OTUD7B OTULIN OVGP1 OVOL1 OXNAD1 OXR1 OXTR P2RY6 P3H3 PAAT PABIR2 PABIR3 PABPC1 PAFAH1B1 PAFAH2 PAIP2 PAK4 PAK5 PALB2 PALS1 PALS2 PAM PAN3
PANK2 PAPLN PAQR4 PARK7 PARL PARN PARP3 PARP6 PARP8 PARS2 PATZ1 PAWR PAX9 PAXBP1 PAXX PBRM1 PBX1 PBX2 PBX3 PCBP1 PCBP2 PCCB PCDH1 PCDH8 PCDHAC2
PCDHB10 PCDHB3 PCDHB7 PCED1A PCGF3 PCID2 PCLAF PCNA PCNT PCNX1 PCNX3 PCP4 PCP4L1 PCSK1N PCSK2 PCSK7 PCYT1A PDCD2 PDCD5 PDCD6 PDCD6IP PDCD7 PDE2A PDE4A PDE4D
PDE6D PDE7A PDE8A PDGFA PDGFB PDGFRA PDIA6 PDK1 PDK3 PDLIM7 PDRG1 PDS5A PDS5B PDSS1 PDXP PDZD11 PDZD7 PDZD8 PDZD9 PEG10 PELI3 PEMT PER1 PER2 PET117
PEX1 PEX11B PEX12 PEX13 PEX14 PEX16 PEX3 PEX5 PFDN4 PFDN5 PFDN6 PFKFB3 PFKL PFKM PFKP PFN2 PGAM1 PGAM5 PGAP1 PGBD2 PGD PGK1 PGM2L1 PGS1 PHAX
PHB1 PHB2 PHC1 PHC3 PHF12 PHF19 PHF21A PHF23 PHF3 PHKA2 PHLDB1 PHPT1 PHRF1 PHTF2 PIAS4 PIBF1 PIDD1 PIEZO1 PIGC PIGL PIGO PIGP PIGQ PIH1D2 PIK3R1
PIK3R2 PIK3R3 PIK3R5 PIKFYVE PIM1 PIM3 PINK1 PINX1 PIP4K2B PIP4P2 PIP5KL1 PIPOX PIR PITPNM1 PITPNM3 PJA2 PKD1 PKM PKMYT1 PKN3 PKNOX1 PLA2G15 PLA2G4D PLBD2 PLCB1
PLCB2 PLCB4 PLCG1 PLCG2 PLCH1 PLD6 PLEC PLEKHA8 PLEKHG6 PLEKHH1 PLEKHJ1 PLEKHM3 PLGRKT PLK3 PLPP3 PLPP6 PLRG1 PLS1 PLSCR4 PLTP PLXND1 PMPCB PMS1 PNKP PNPLA6
PNRC1 POC1A POC1B POC1B-GALNT4 PODNL1 POGK POGZ POLD4 POLDIP2 POLE POLE4 POLQ POLR1A POLR1B POLR1C POLR1F POLR1G POLR1H POLR2C POLR2G POLR2J POLR2J3 POLR2K POLR3A POLR3B
POLR3C POLR3E POM121L2 POMGNT1 POMT1 POMT2 POP4 POR POU2F1 POU3F2 PPA1 PPA2 PPARD PPDPF PPFIA1 PPFIA3 PPIA PPIB PPID PPIG PPIH PPIL2 PPIL3 PPIP5K2 PPM1A
PPM1D PPM1F PPM1H PPM1L PPM1N PPP1R11 PPP1R12C PPP1R13B PPP1R13L PPP1R16A PPP1R18 PPP1R1A PPP1R1C PPP1R21 PPP1R9A PPP2CA PPP2CB PPP2R2C PPP2R3B PPP2R5A PPP2R5C PPP3CB PPP3R1 PPP4R2 PPP4R3A
PPP5C PPP5D1P PPP6C PPP6R1 PPP6R2 PPP6R3 PPRC1 PRADC1 PRAME PRDM4 PRDM6 PRDM8 PREP PREX1 PRICKLE4 PRIMA1 PRKAB1 PRKAG1 PRKAG2 PRKAR1A PRKCA PRKCE PRKCI PRKCSH PRKD1
PRKRIP1 PRLH PRMT5 PRMT7 PRPF18 PRPF38B PRPF40A PRPF6 PRPH PRPS2 PRPSAP1 PRR18 PRR3 PRR5 PRR5L PRRC2A PRRC2B PRRC2C PRRG2 PRRT3 PRSS16 PRSS22 PRSS27 PRSS48 PRSS8
PSCA PSD3 PSENEN PSG4 PSG8 PSIP1 PSMA1 PSMA6 PSMA7 PSMB1 PSMB7 PSMB9 PSMC2 PSMC3IP PSMD1 PSMD11 PSMD13 PSMD3 PSMD6 PSMD7 PSME3 PSMF1 PSMG3 PSMG4 PSTK
PTCD1 PTCD3 PTCH1 PTDSS2 PTGFRN PTK2B PTK6 PTK7 PTMA PTMS PTOV1 PTPA PTPDC1 PTPN18 PTPN4 PTPRA PTPRD PTPRE PTPRU PTRHD1 PUM2 PUM3 PUS10 PUS7L PXMP2
PXN PXYLP1 PYCR3 QRICH1 QTMAN R3HCC1 R3HDM2 RAB10 RAB11A RAB12 RAB18 RAB1A RAB2A RAB2B RAB33B RAB37 RAB3IL1 RAB40B RAB40C RAB43 RAB4B RAB5A RAB5B RAB5C RAB5IF
RAB6B RAB6C RAB7A RAB7B RABAC1 RABEP1 RABEP2 RABGAP1 RABGAP1L RABGEF1 RABGGTA RABIF RAC3 RAD1 RAD23B RAD51C RAD52 RAD54L RADIL RADX RAE1 RAF1 RAG1 RALA RALGAPA1
RALGAPB RALGPS1 RAMP3 RANBP9 RAP2A RAP2C RAPGEF1 RAPGEF3 RAPGEF6 RARA RARS1 RASAL1 RASAL2 RASGRF1 RASGRF2 RASGRP2 RASGRP3 RASSF2 RASSF5 RB1CC1 RBBP5 RBBP9 RBIS RBKS RBL1
RBM14 RBM17 RBM25 RBM28 RBM3 RBM34 RBM38 RBM39 RBM45 RBM48 RBMS2 RBPJ RBPMS RBSN RC3H1 RC3H2 RCAN1 RCAN3 RCC2 RCHY1 RCOR1 RCOR2 RDH13 REG4 RELB
RELT REPIN1 REPS1 RER1 RESF1 REST RETREG2 REV1 REV3L REX1BD REXO1 REXO4 RFC1 RFC2 RFC4 RFX1 RFX3 RFX4 RFX7 RFXANK RGL3 RGMB RGP1 RGPD8 RGS10
RGS17 RGS19 RGS5 RGS6 RGS9 RHBDD3 RHBDF1 RHOB RHOBTB3 RHOC RHOF RHOT2 RHPN1 RIC8A RIF1 RIMKLB RIMOC1 RIOK1 RIPK2 RIPK4 RIPOR3 RLBP1 RMDN1 RMDN2 RMND1
RMND5A RNASE10 RNASEH2C RNASEK RNASEK-C17orf49 RND3 RNF11 RNF115 RNF123 RNF126 RNF130 RNF138 RNF14 RNF141 RNF146 RNF150 RNF167 RNF182 RNF185 RNF187 RNF214 RNF215 RNF216 RNF220 RNF25
RNF26 RNF43 RNF44 RNF6 RNF8 RNFT2 RNLS RNPEP ROBO1 RORC RP9 RPA2 RPGRIP1L RPL10A RPL11 RPL12 RPL18 RPL18A RPL22 RPL26 RPL26L1 RPL27 RPL27A RPL29 RPL36
RPL36A RPL36A-HNRNPH2 RPL37 RPL37A RPL38 RPL5 RPL7L1 RPL9 RPLP2 RPN1 RPP25L RPRD2 RPS15 RPS15A RPS17 RPS18 RPS19 RPS19BP1 RPS20 RPS26 RPS27 RPS3 RPS3A RPS4X RPS6KA2
RPS7 RPS9 RPUSD1 RPUSD2 RRAGA RRBP1 RREB1 RRM1 RRN3 RRP12 RRP15 RRP9 RRS1 RSBN1 RSF1 RSPH3 RSPH4A RSRC1 RTEL1 RTEL1-TNFRSF6B RTN1 RTN2 RTN4 RTN4RL1 RTTN
RUFY4 RUMY1 RUMY2 RUNDC3A RUNX1 RUNX2 RUSC1 RUVBL1 RWDD1 RXYLT1 S100A1 S100A13 S100A2 S100PBP SAAL1 SAC3D1 SACK1D SAE1 SAGE1 SALL2 SAMD10 SAMD11 SAMD14 SAMD15 SAMD4A
SAMD4B SAP30 SAR1B SARM1 SARS2 SATB1 SAXO1 SAXO5 SBDS SCAF11 SCAF8 SCAI SCAND1 SCAP SCARF1 SCN1A SCN1B SCN2B SCN3A SCN4B SCN8A SCO1 SCP2 SCRN1 SCRN2
SCRT1 SCYL3 SDAD1 SDC1 SDC2 SDE2 SDHA SDK2 SDR39U1 SDR42E1 SEC11A SEC13 SEC14L1 SEC16B SEC22B SEC23A SEC24A SEC31A SECISBP2L SEL1L2 SELENBP1 SELENOF SELENOH SELENOM SELENOW
SEM1 SEMA3A SEMA3B SEMA4B SEMA4D SEMA6A SEMA6C SEMA6D SENP1 SENP3 SENP7 SENP8 SEPTIN1 SEPTIN7 SERINC2 SERPINB8 SERTAD3 SESN3 SETD1A SETD1B SETD6 SETD7 SETDB1 SEZ6 SEZ6L2
SF1 SF3A2 SF3A3 SF3B6 SFMBT2 SFN SFR1 SFSWAP SFXN2 SGCE SGF29 SGK1 SGO2 SGSM1 SGSM3 SH2B1 SH2B3 SH2D6 SH3BGR SH3BP1 SH3GL1 SHANK1 SHARPIN SHB SHISA5
SHMT1 SHOX2 SIAH2 SIDT2 SIN3A SIPA1L1 SIRT3 SIRT6 SIX3 SIX4 SKIC3 SKIDA1 SLAIN1 SLC12A4 SLC12A9 SLC14A2 SLC15A2 SLC16A2 SLC16A3 SLC19A1 SLC22A16 SLC22A23 SLC24A1 SLC24A3 SLC25A11
SLC25A23 SLC25A25 SLC25A39 SLC25A5 SLC25A53 SLC26A2 SLC27A1 SLC27A5 SLC29A3 SLC29A4 SLC2A1 SLC2A4 SLC30A5 SLC30A6 SLC33A1 SLC35A1 SLC35A3 SLC35B1 SLC35E1 SLC35E2B SLC35E4 SLC35F5 SLC35H1 SLC36A3 SLC38A10
SLC38A6 SLC39A1 SLC39A10 SLC39A11 SLC39A13 SLC39A3 SLC39A7 SLC39A8 SLC39A9 SLC44A1 SLC44A4 SLC4A1AP SLC4A2 SLC4A5 SLC52A3 SLC60A1 SLC6A6 SLC75A1 SLC7A6 SLC8A2 SLC9A1 SLC9A4 SLC9A6 SLCO2A1 SLCO3A1
SLF1 SLF2 SLITRK4 SLX9 SMAD2 SMAGP SMAP1 SMAP2 SMARCAD1 SMARCD1 SMARCD2 SMCR8 SMG1 SMG6 SMG7 SMG8 SMIM22 SMIM26 SMIM5 SMIM8 SMNDC1 SMPD1 SMPD4 SMU1 SMUG1
SNAP47 SNAPC5 SNED1 SNRNP200 SNRNP27 SNRPA1 SNRPB SNRPB2 SNRPD1 SNRPD2 SNRPD3 SNRPE SNTB2 SNTG1 SNX15 SNX16 SNX18 SNX19 SNX2 SNX30 SNX8 SOCS3 SOCS4 SOCS5 SON
SORBS1 SOS1 SOX13 SOX2 SOX6 SOX7 SOX8 SP2 SP3 SP7 SPACA6 SPAG1 SPAG4 SPAG8 SPART SPATA12 SPATA20 SPATA33 SPATA6L SPCS1 SPDL1 SPEF2 SPESP1 SPHK1 SPHK2
SPIN3 SPINT1 SPINT2 SPIRE2 SPNS1 SPOCD1 SPRED2 SPRING SPRTN SPRY1 SPRY3 SPRYD7 SPSB3 SPTB SPTBN4 SPTSSA SPTSSB SQSTM1 SRBD1 SRC SRCAP SRCIN1 SREBF2 SREK1IP1 SRFBP1
SRGAP2 SRGAP2C SRGAP3 SRI SRP19 SRP68 SRRM2 SRSF1 SRSF2 SRSF4 SRSF9 SRXN1 SS18L2 SSBP1 SSBP2 SSH1 SSNA1 SSRP1 SSTR3 ST7 STAG1 STAG2 STARD10 STARD13 STARD3
STARD3NL STARD6 STAT3 STAT6 STAU1 STAU2 STC2 STEAP1 STEAP1B STEAP4 STIM1 STK10 STK11 STK11IP STK16 STK17A STK3 STK32B STK32C STK35 STK36 STMN3 STMP1 STN1 STOML1
STOML2 STOX1 STRADA STRADB STRBP STT3B STUM STX10 STX16 STX16-NPEPL1 STX18 STX1A STX3 STX6 STXBP3 STXBP5L STYK1 STYXL1 SUGCT SUGT1 SULF2 SUMF1 SUMO1 SUPT5H SUPT7L
SURF1 SURF2 SURF6 SUV39H2 SUZ12 SVIL SWSAP1 SWT1 SYBU SYCE3 SYCP2 SYMPK SYN3 SYNCRIP SYNGAP1 SYT17 SYTL3 SZRD1 TAB1 TACC3 TACO1 TAF10 TAF1B TAF1C TAF3
TAFA2 TAMM41 TANK TAOK2 TAOK3 TAP1 TAP2 TARS2 TAS1R1 TATDN2 TATDN3 TBC1D1 TBC1D13 TBC1D14 TBC1D16 TBC1D19 TBC1D20 TBC1D2B TBC1D4 TBC1D5 TBC1D9 TBL1X TBL1XR1 TBP TBPL1
TBX1 TBX10 TBX3 TCEA1 TCEA2 TCF12 TCF25 TCF3 TCF7L1 TCF7L2 TCTN3 TDG TDP1 TDP2 TDRD3 TDRD7 TEAD2 TEDC1 TEFM TENM4 TESMIN TET1 TEX10 TEX14 TEX2
TEX48 TEX53 TEX55 TEX9 TFAP2A TFAP2B TFAP4 TFB2M TFDP1 TFDP2 TFEB TGFB3 TGS1 THAP10 THAP11 THAP2 THAP6 THAP8 THAP9 THEM4 THEM6 THG1L THOC5 THOC6 THRB
THUMPD1 THUMPD2 THUMPD3 TICAM2 TICRR TIGD1 TIGD3 TIGD6 TIMM10 TIMM10B TIMM29 TIMM9 TIMMDC1 TJP3 TK1 TK2 TKT TLCD1 TLE1 TLE5 TLN1 TM2D1 TM2D3 TM4SF18 TM6SF1
TMA16 TMBIM4 TMBIM6 TMC4 TMC6 TMC7 TMCC2 TMCO1 TMED7 TMED8 TMEM101 TMEM106C TMEM108 TMEM114 TMEM120B TMEM121 TMEM128 TMEM129 TMEM132B TMEM134 TMEM164 TMEM167B TMEM170A TMEM178B TMEM179B
TMEM18 TMEM184C TMEM198 TMEM203 TMEM208 TMEM222 TMEM229B TMEM238L TMEM242 TMEM245 TMEM248 TMEM25 TMEM254 TMEM266 TMEM272 TMEM35B TMEM41A TMEM44 TMEM53 TMEM60 TMEM63B TMEM65 TMEM67 TMEM68 TMEM69
TMEM74B TMEM82 TMEM87A TMEM87B TMEM94 TMPRSS11F TMSB15A TMSB15B TMTC2 TMTC4 TMX3 TNFRSF10C TNFRSF21 TNFRSF8 TNKS TNNI3K TNNT1 TNNT2 TNPO2 TNPO3 TNRC18 TNRC6C TNS1 TNS2 TOB1
TOB2 TOLLIP TOMM22 TOMM40L TONSL TOP2B TOP3A TOP3B TOR1A TOR1AIP1 TOX4 TP53 TP53BP1 TP53I11 TP53INP1 TPD52 TPI1 TPK1 TPM1 TPM3 TPR TPRA1 TPRKB TPRN TRABD2A
TRABD2B TRAF6 TRAK1 TRAK2 TRAM1 TRAM2 TRAPPC12 TRAPPC2 TRAPPC2B TRAPPC3 TRAPPC6B TRAPPC9 TRAV12-2 TRAV18 TRAV39 TRBV14 TRBV20-1 TRBV20OR9-2 TRDMT1 TREX2 TRGV1 TRGV2 TRGV3 TRIB1 TRIB3
TRIM11 TRIM2 TRIM21 TRIM29 TRIM35 TRIM41 TRIM44 TRIM46 TRIM52 TRIO TRIP12 TRIP4 TRIP6 TRMO TRMT1 TRMT10A TRMT11 TRMT1L TRMT5 TRMT61A TRMT61B TRMU TRPC4AP TRPS1 TRPV2
TRPV4 TRUB2 TSC1 TSC22D1 TSC22D3 TSC22D4 TSEN15 TSEN54 TSFM TSG101 TSHZ1 TSHZ2 TSHZ3 TSKU TSLIG2 TSLIG3B TSLIG3C TSN TSPAN10 TSPAN13 TSPAN32 TSPAN6 TSR2 TSSC4 TSSK3
TSSK6 TSTD3P TTBK2 TTC13 TTC14 TTC21A TTC21B TTC23L TTC34 TTC4 TTC5 TTC8 TTL TTLL12 TTLL6 TTPAL TUBA1A TUBA1B TUBA1C TUBA4A TUBB TUBB4B TUBE1 TUBG2 TUBGCP3
TUBGCP6 TUFM TUSC1 TUT1 TVP23B TXN2 TXNDC12 TXNDC5 TXNDC9 TXNIP TXNL1 TXNL4B TXNRD2 TYW1 TYW5 U2AF1L4 U2AF2 U2SURP UBA2 UBA5 UBAP1 UBB UBC UBE2B UBE2D3
UBE2I UBE2J2 UBE2L3 UBE2L5 UBE2L6 UBE2O UBE2QL1 UBE2R2 UBE2W UBE2Z UBE3B UBE3C UBE3D UBE4A UBE4B UBFD1 UBIAD1 UBLCP1 UBOX5 UBR5 UBTD2 UBTF UBXN11 UBXN2B UBXN6
UCKL1 UCP2 UFC1 UFSP1 UGGT1 UGGT2 UGP2 UIMC1 ULK3 UMPS UNC119 UNC13A UNC13D UNC5B UNC5CL UNKL UPK3BL1 UPP2 UQCC1 UQCC3 UQCC6 UQCRB UQCRC2 URM1 UROD
UROS USB1 USE1 USF1 USF2 USF3 USH1G USHBP1 USP11 USP15 USP19 USP22 USP30 USP32 USP34 USP35 USP36 USP38 USP39 USP43 USP49 USP8 USPL1 UST UTP23
UTP3 UTP4 UTS2B VAMP4 VANGL1 VARS2 VASP VAT1L VAX2 VCF1 VCL VCP VEGFA VEZT VGF VGLL4 VIM VIPAS39 VIRMA VMA12 VPS13B VPS13D VPS16 VPS18 VPS25
VPS26C VPS28 VPS37C VPS37D VPS45 VPS51 VPS52 VPS72 VPS8 VPS9D1 VRK3 VRTN VSTM2L VTA1 VTI1A VWA5B2 VWA8 WAPL WARS1 WASF2 WASHC2A WBP1L WBP2 WDFY3 WDHD1
WDPCP WDR11 WDR13 WDR24 WDR25 WDR31 WDR36 WDR37 WDR43 WDR45B WDR46 WDR5 WDR55 WDR6 WDR62 WDR73 WDR83 WDR83OS WDR89 WDTC1 WIPI1 WIZ WNT10B WNT2B WRAP53
WWC3 WWP1 WWTR1 XIAP XPNPEP1 XPNPEP2 XPO1 XPO6 XPO7 XPOT XRCC5 XRN1 XXYLT1 XYLB YARS1 YBEY YDJC YIF1B YIPF1 YIPF2 YIPF3 YJU2 YKT6 YLPM1 YTHDC1
YTHDF1 YTHDF2 YTHDF3 YWHAB YWHAE YWHAG YWHAZ YY1 YY1AP1 ZBBX ZBTB11 ZBTB12 ZBTB17 ZBTB18 ZBTB20 ZBTB25 ZBTB26 ZBTB34 ZBTB35 ZBTB37 ZBTB40 ZBTB45 ZBTB7A ZC3H10 ZC3H12A
ZC3H14 ZC3H18 ZC3H3 ZC3H4 ZC3H6 ZC3HAV1 ZC3HC1 ZCCHC2 ZCCHC4 ZCWPW2 ZDHHC22 ZDHHC24 ZDHHC6 ZDHHC7 ZEB1 ZER1 ZFAND2A ZFAND3 ZFAND5 ZFAND6 ZFAT ZFC3H1 ZFHX2 ZFHX3 ZFP1
ZFP3 ZFP36 ZFPL1 ZFTRAF1 ZFYVE1 ZIC2 ZKSCAN1 ZKSCAN3 ZKSCAN4 ZKSCAN5 ZKSCAN8 ZMAT3 ZMPSTE24 ZMYM2 ZMYM3 ZMYM5 ZNF101 ZNF107 ZNF133 ZNF146 ZNF148 ZNF16 ZNF165 ZNF174 ZNF18
ZNF180 ZNF185 ZNF195 ZNF197 ZNF20 ZNF202 ZNF205 ZNF212 ZNF213 ZNF221 ZNF226 ZNF227 ZNF23 ZNF251 ZNF254 ZNF268 ZNF276 ZNF280C ZNF280D ZNF282 ZNF284 ZNF3 ZNF302 ZNF319 ZNF329
ZNF335 ZNF35 ZNF354A ZNF384 ZNF385C ZNF391 ZNF394 ZNF395 ZNF396 ZNF408 ZNF410 ZNF414 ZNF418 ZNF419 ZNF432 ZNF440 ZNF445 ZNF461 ZNF473 ZNF48 ZNF490 ZNF517 ZNF524 ZNF530 ZNF549
ZNF554 ZNF555 ZNF557 ZNF558 ZNF561 ZNF564 ZNF565 ZNF568 ZNF569 ZNF570 ZNF572 ZNF575 ZNF579 ZNF580 ZNF581 ZNF594 ZNF596 ZNF598 ZNF605 ZNF609 ZNF616 ZNF619 ZNF620 ZNF622 ZNF623
ZNF629 ZNF638 ZNF639 ZNF646 ZNF652 ZNF668 ZNF670 ZNF670-ZNF695 ZNF674 ZNF682 ZNF687 ZNF696 ZNF7 ZNF70 ZNF709 ZNF710 ZNF721 ZNF740 ZNF76 ZNF768 ZNF770 ZNF775 ZNF778 ZNF780A ZNF785
ZNF787 ZNF791 ZNF829 ZNF837 ZNF839 ZNF841 ZNF843 ZNF846 ZNF850 ZNF860 ZNF862 ZNHIT3 ZNRD2 ZNRF1 ZNRF2 ZPBP ZSCAN16 ZSCAN22 ZSCAN25 ZSCAN26 ZSCAN30 ZSCAN32 ZSCAN9 ZSWIM4 ZXDC
ZZZ3
